Disease: primary ciliary dyskinesia 47 and lissencephaly
Species: Drosophila melanogaster
Database: Alliance of Genome Resources disease annotations
Description: A primary ciliary dyskinesia characterized by onset of recurrent respiratory infections and respiratory dysfunction caused by defective mucociliary clearance in early childhood and neurologic features, such as impaired intellectual development and central hypotonia, associated with structural brain abnormalities, most notably lissencephaly and thin or absent corpus callosum, that has material basis in homozygous mutation in the TP73 gene on chromosome 1p36. Situs abnormalities have not been reported.
Identifier: DOID:0070760
Synonyms: CILD47; Primary Ciliary Dyskinesia 47; primary ciliary dyskinesia-47 and lissencephaly
Parent terms: is a lissencephaly; is a autosomal recessive disease; is a primary ciliary dyskinesia
Evidence codes: IEA electronic annotation

Associated genes (1):
- p53 (p53): implicated via orthology, IEA based on TP73 (Hsa)
